ZNF33A (zinc finger protein 33A)
Homo sapiens, TFLink, small- and large-scale evidence

Targets (195):
MKRN2OS, TK2, SRP68, CD22, TFPI2, DLL3, NUP37, MACF1, RNF145, ZNF225, IRF2BP2, GTF3C2, CALM1, SH3TC2, STX4, HARS2, DNTTIP1, ARIH1, PBLD, CADM4, POFUT3, PPFIBP1, B3GNT4, MTRNR2L13, ZSCAN5A,
CCT5, ANKRD7, WDR43, EDN2, YAP1, POLR2B, NUDT19, ZNF221, FXYD5, RERE, LRRC37B, ZNF569, PEX26, PAXBP1, FTL, ODAD1, REV3L, RUNX1, MTERF1, COX16, CCNL1, CALM2, XPO5, SRCIN1, SREBF1,
MRPL24, DNAJC28, NALCN, AAGAB, SLC39A11, DNASE1L3, HMGB1, CKLF, ZNF570, IFT122, C11orf52, TGFBRAP1, TRIM33, SHKBP1, FNDC3B, SLC6A12, COQ8B, FHAD1, KDM6A, STX6, MTF2, SMIM10L1, MEGF11, WDR70, NCAM1,
SULF1, AVPI1, ACADM, SLC37A3, GGCT, DHX40, ENTPD4, ZNF155, EMG1, PIK3R5, MIS18A, RPL37, ECE1, MCAT, GTPBP3, ANO8, MAP2K6, SPEF2, CLK3, IQGAP2, BRINP2, CCDC86, NREP, CALM3, ZNF223,
TFAP4, ANKRD13A, PRPF18, WFDC3, C2CD5, ALDOC, PHB2, ALKBH6, KRT19, ECHDC2, USP9X, RGS20, ZNF230, DNAH14, MAP3K10, PRICKLE4, CEP170, PDHA1, ZNF420, RHOJ, TRAC, GGA1, SERPINE1, HSPA4L, A4GALT,
MAP2K5, RCAN1, MTHFD1L, RARA, NDUFA1, TUBG2, TULP4, CPT2, PHLDB3, SAMM50, SHPRH, RASSF8, CD247, C11orf71, NEMP1, N4BP2, SPOP, SLC24A1, STUM, CYB5D1, ST7, CKLF-CMTM1, LGALS8, WAS, PSG5,
EPB41, MTCH1, KLHL27, ZNF383, CFLAR, AGPAT1, HARS1, NOXO1, ERCC1, USPL1, AURKB, SPATA24, SLC19A2, GPRC5A, AKT2, DCP1B, DNAJB12, SIPA1L2, GSTO1, ATF3, CCDC18, TXNDC16, RAP1GAP2, ARFIP1, FIG4,
PPP1R9B, TMEM127, FRS3, SEC62, NCOA7, IGDCC4, NAA38, CHCHD1, VPS13A, NBPF1, CTBP2, PHOSPHO1, ITM2A, ZNF224, RBM7, GABARAPL1, VPS53, AMOTL1, UROD, DCAKD
